Gene set: Blood-plasma Cell
Species: Homo sapiens
Database: Enrichr library Tabula Sapiens
Set type: marker genes of a cell type
Resource: https://tabula-sapiens-portal.ds.czbiohub.org/

Genes (100):
- MZB1 (marginal zone B and B1 cell specific protein)
- RPS15A (ribosomal protein S15a)
- HSP90AB1 (heat shock protein 90 alpha family class B member 1)
- HBB (hemoglobin subunit beta)
- RPL41 (ribosomal protein L41)
- RPL34 (ribosomal protein L34)
- MT-ND1 (mitochondrially encoded NADH dehydrogenase 1)
- RPS13 (ribosomal protein S13)
- FAU (FAU ubiquitin like and ribosomal protein S30 fusion)
- RPL6 (ribosomal protein L6)
- RPS3 (ribosomal protein S3)
- RPL11 (ribosomal protein L11)
- MT-ND3 (mitochondrially encoded NADH dehydrogenase 3)
- MT-CO2 (mitochondrially encoded cytochrome c oxidase II)
- MT-ND5 (mitochondrially encoded NADH dehydrogenase 5)
- RPL39 (ribosomal protein L39)
- PTMA (prothymosin alpha)
- RPS7 (ribosomal protein S7)
- RPL13A (ribosomal protein L13a)
- RPL35A (ribosomal protein L35a)
- RPL30 (ribosomal protein L30)
- EEF1A1 (eukaryotic translation elongation factor 1 alpha 1)
- MT-ND2 (mitochondrially encoded NADH dehydrogenase 2)
- RPS21 (ribosomal protein S21)
- TMSB4X (thymosin beta 4 X-linked)
- RPL18A (ribosomal protein L18a)
- SUB1 (SUB1 regulator of transcription)
- RPS29 (ribosomal protein S29)
- RPL7A (ribosomal protein L7a)
- TMSB10 (thymosin beta 10)
- RPS19 (ribosomal protein S19)
- GAPDH (glyceraldehyde-3-phosphate dehydrogenase)
- MT-CO3 (mitochondrially encoded cytochrome c oxidase III)
- RPL35 (ribosomal protein L35)
- RPL32 (ribosomal protein L32)
- RPL8 (ribosomal protein L8)
- RPL29 (ribosomal protein L29)
- RPL21 (ribosomal protein L21)
- VIM (vimentin)
- FTL (ferritin light chain)
- TPT1 (tumor protein, translationally-controlled 1)
- RPLP2 (ribosomal protein lateral stalk subunit P2)
- NACA (nascent polypeptide associated complex subunit alpha)
- H4C3 (H4 clustered histone 3)
- RPS3A (ribosomal protein S3A)
- HSPA5 (heat shock protein family A (Hsp70) member 5)
- UBA52 (ubiquitin A-52 residue ribosomal protein fusion product 1)
- RPSA (ribosomal protein SA)
- CALR (calreticulin)
- RPL19 (ribosomal protein L19)
- HLA-A (major histocompatibility complex, class I, A)
- RACK1 (receptor for activated C kinase 1)
- EEF1B2 (eukaryotic translation elongation factor 1 beta 2)
- NPM1 (nucleophosmin 1)
- RPL37 (ribosomal protein L37)
- RPL15 (ribosomal protein L15)
- HSP90B1 (heat shock protein 90 beta family member 1)
- ACTG1 (actin gamma 1)
- JCHAIN (joining chain of multimeric IgA and IgM)
- RPL9 (ribosomal protein L9)
- RPS23 (ribosomal protein S23)
- RPS6 (ribosomal protein S6)
- RPS15 (ribosomal protein S15)
- RPS8 (ribosomal protein S8)
- RPL10A (ribosomal protein L10a)
- RPS14 (ribosomal protein S14)
- RPL14 (ribosomal protein L14)
- HSP90AA1 (heat shock protein 90 alpha family class A member 1)
- RPL27A (ribosomal protein L27a)
- MT-CO1 (mitochondrially encoded cytochrome c oxidase I)
- RPS24 (ribosomal protein S24)
- HBA2 (hemoglobin subunit alpha 2)
- RPL28 (ribosomal protein L28)
- MT-CYB (mitochondrially encoded cytochrome b)
- RPL12 (ribosomal protein L12)
- RPS9 (ribosomal protein S9)
- RPS5 (ribosomal protein S5)
- RPL18 (ribosomal protein L18)
- MT-ND4 (mitochondrially encoded NADH dehydrogenase 4)
- RPL36 (ribosomal protein L36)
- YBX1 (Y-box binding protein 1)
- B2M (beta-2-microglobulin)
- RPL26 (ribosomal protein L26)
- RPL5 (ribosomal protein L5)
- HMGB1 (high mobility group box 1)
- RPS27A (ribosomal protein S27a)
- RPL23A (ribosomal protein L23a)
- RPL3 (ribosomal protein L3)
- RPS4X (ribosomal protein S4 X-linked)
- RPLP1 (ribosomal protein lateral stalk subunit P1)
- RPS2 (ribosomal protein S2)
- RPL37A (ribosomal protein L37a)
- RPS27 (ribosomal protein S27)
- MT-ATP6 (mitochondrially encoded ATP synthase 6)
- RPS16 (ribosomal protein S16)
- RPLP0 (ribosomal protein lateral stalk subunit P0)
- RPS28 (ribosomal protein S28)
- PPIB (peptidylprolyl isomerase B)
- RPS11 (ribosomal protein S11)
- RPS18 (ribosomal protein S18)
